GO term: pimelyl-[acyl-carrier protein] methyl ester esterase activity
Species: Pseudomonas aeruginosa PAO1
Database: Gene Ontology annotations
Description: Catalysis of the reaction: 6-carboxyhexanoyl-[ACP] methyl ester + H2O = 6-carboxyhexanoyl-[ACP] + H+ + methanol.
Identifier: GO:0090499
Parent terms: is a carboxylic ester hydrolase activity
Aspect: molecular function
Evidence codes: IBA biological aspect of ancestor

Genes annotated directly (2):
- PA0730 ((R)-3-hydroxydecanoyl-ACP:CoA transacylase): enables, IBA
- rhlA (rhamnosyltransferase subunit A): enables, IBA
